Organism: Homo sapiens
Source: ChEA3 tissue library, retina
Content: genes co-expressed with the factor in samples of this tissue

Co-expressed genes (299):
PAIP2, RNF146, COA5, MAGEF1, PHYHIPL, MRFAP1L1, COX20, SSBP3, EPM2AIP1, ATP6V1G1, GPBP1, MAP6, ZNF512, PHF10, CHTOP, KLHDC2, INPP5F, ATXN7L3B, KMT5B, TCEAL5, ZBED5, ZNF502, ZDHHC17, RUFY3, BEND5,
UBA5, TMEM178A, GGPS1, ASTN1, ZNF33A, CEP15, GDAP1, DCLK2, MSI1, ATL1, CD200, ORMDL1, EPB41, PRKRA, FAM219B, SLC35F1, RNF38, YTHDC1, MGARP, PRPF38A, SATB1, DCLK1, ASNSD1, KIAA0232, MEAF6,
NRCAM, DCUN1D2, ZNF302, APBB3, EML1, CASTOR3P, KBTBD2, SUPT7L, FBXO3, VPS45, BTRC, CACNA2D2, TOP2B, RGS16, AF186192.5, FAM229B, SRRM3, CRBN, GRM3, UNC5C, MAPK10, PRKAR2B, PKMP3, MYT1, RBM22,
ADARB1, LAMTOR3, CTNND2, TRIM52, TOX3, XPA, SOBP, ZNF608, OLFM3, BPGM, CCDC191, ISCA1, ZSWIM5, MARK1, SH3BGRL2, ARL14EP, CSTF2T, ZNF22, DAPL1, TRIB2, ZNF354C, COPG2, SLITRK2, DLG2, PDIK1L,
SOX2, CILK1, ZNF10, PRKACB, CNTFR, FBXO21, RTN1, ZSCAN26, PTPRO, LARP7, TCEAL7, RNF144A, RPS27P25, NR2E1, NGRN, PPM1L, PKIA, ZNF671, PAK5, HDHD2, GABBR2, ZNF34, OARD1, SALL2, NPRL2,
LZTFL1, ZFP62, DCAF8, PLCH1, MAPK8, TAGLN3, LCA5, FRMD4B, CADM3, FGF9, ANP32A, SLC25A27, TRH, PTCH1, KAT6A, DACH1, DTX3, JAKMIP2, CPLX2, EPC2, LANCL2, VSTM2B, SEPTIN6, MED4, RNF20,
ANKRD46, HERPUD2, C2CD5, KCNAB3, PAN3, AUTS2, ZNF582, KLHDC8A, CDK20, CELF4, DNALI1, EXD2, MAGI3, BHLHE22, SMIM18, WAC, NSG2, MLLT10, NDFIP1, ACVR1B, MEIS1, SPAG8, MTERF2, EVL, RP11-798K23.5,
B3GALNT1, SIX6, NEUROD1, ABAT, TOX, PDE9A, ATF2, IK, CXXC4, KCNMB4, GTF2IP4, FAM168A, RALYL, MTERF4, ZNF510, CYP2C8, ZNF641, KIAA0408, HMGN2, ARMC8, KIF5C, GATM, CTBP2, CLVS2, AC009963.3,
CHN1, DNAJC18, CCDC136, GRIA2, CRB1, TMEM74, NOL4L, RGS8, NAP1L5, RALGPS1, GPM6A, CTD-3018O17.5, TRAK1, BBS4, DOP1A, MTURN, MCF2L, SCG3, GABBR1, HTATSF1, UBE2E3, RBM23, MAP2, TMEM35A, RBM4B,
IQCB1, LSM11, AFF2, MPO, ATP6V1G2, SAXO6, GPRASP2, SDR39U1, BMERB1, VPS36, MAPRE2, FGFBP3, TERF2IP, DTX4, MLLT11, PHC1, SLC25A14, TTC32, CUX2, PPM1E, EFS, NR2C1, NKAIN2, NPY, FAM184A,
PKDCC, ANKRD53, CNTNAP4, DNAJC12, REEP1, CELF2, CLDND1, BARHL2, HNRNPDL, ANKS1A, ID4, JPH4, ZIC5, KCTD15, GABRA3, STOX2, ENKUR, KIDINS220, LRRC3B, WDR48, ERCC5, TMTC4, CORO2B, BRINP2, ZNF662,
FZD3, DTX1, RTN3, LRRN3, RND2, NCOA1, LONRF2, NCAM1, USP47, FXYD6, HMGN2P15, VEZF1, DNAJC27, ZDHHC8BP, CLK1, TRBV26OR9-2, ADGRA1, RP11-168A11.4, GABARAPL2, ZNF879, SNN, TMCC1, KCNIP1, USPL1

Transcription factor: HMGN3 (high mobility group nucleosomal binding domain 3)
